Organism: Danio rerio
Source: Alliance of Genome Resources disease annotations
Evidence codes: IEA electronic annotation; TAS traceable author statement

Associated genes (16):
- lamb1a (laminin subunit beta 1a): implicated, TAS (m189) PMID:21677791; TAS (m189) PMID:18809619
- nf2a (NF2, moesin-ezrin-radixin like (MERLIN) tumor suppressor a): implicated via orthology, IEA based on Nf2 (Mmu)
- ptch2 (patched 2): implicated, TAS (tc294z) PMID:30333214
- frem1b (Fras1 related extracellular matrix 1b): implicated via orthology, IEA based on FREM1 (Hsa)
- yap1 (Yes1 associated transcriptional regulator): implicated, TAS (nl13) PMID:26209646
- atxn7 (ataxin 7): implicated, TAS PMID:30445451
- stra6 (signaling receptor and transporter of retinol STRA6): implicated via orthology, IEA based on STRA6 (Hsa)
- mab21l2 (mab-21-like 2): implicated, TAS (au10) PMID:31037784 | implicated via orthology, IEA based on MAB21L2 (Hsa)
- sall2 (spalt-like transcription factor 2): implicated via orthology, IEA based on SALL2 (Hsa)
- pax2a (paired box 2a): implicated, TAS (tu29a) PMID:21677791; TAS (tu29a) PMID:18809619
- nhej1 (nonhomologous end-joining factor 1): implicated via orthology, IEA based on NHEJ1 (Hsa)
- dzip1 (DAZ interacting zinc finger protein 1): implicated, TAS (ts294e) PMID:35286359
- tmem67 (transmembrane protein 67): implicated via orthology, IEA based on TMEM67 (Hsa)
- fzd5 (frizzled class receptor 5): implicated, TAS PMID:26908622
- adamts16 (ADAM metallopeptidase with thrombospondin type 1 motif, 16): implicated, TAS PMID:29625437
- frem1a (Fras1 related extracellular matrix 1a): implicated via orthology, IEA based on FREM1 (Hsa)

Further genes annotated to more specific terms (17):
- acta1a (actin alpha 1, skeletal muscle a)
- acta1b (actin alpha 1, skeletal muscle b)
- acta2 (actin alpha 2, smooth muscle)
- actb1 (actin, beta 1)
- actb2 (actin, beta 2)
- actc1b (actin alpha cardiac muscle 1b)
- actc2 (actin, alpha, cardiac muscle 2)
- acte1 (actin, epsilon 1)
- cc2d2a (coiled-coil and C2 domain containing 2A)
- grcc10 (gene rich cluster, C10 gene)
- igbp1 (immunoglobulin binding protein 1)
- pax2b (paired box 2b)
- pax6a (paired box 6a)
- pax6b (paired box 6b)
- pigl (phosphatidylinositol glycan anchor biosynthesis, class L)
- rpgrip1l (RPGRIP1 like)
- srd5a3 (steroid 5 alpha-reductase 3)

Disease: coloboma
An eye disease characterized by missing pieces of tissue in structures that form the eye, such as the iris, retina, choroid or optic disc.
Identifier: DOID:12270
Synonyms: agenesis of macula; COI; coloboma of eye; coloboma of iris, choroid, and retina; colobomas; congenital ocular coloboma
Parent terms: is a Eye Abnormalities
Child terms with annotated genes: Kahrizi syndrome (1); Baraitser-Winter syndrome (8); corpus callosum agenesis-intellectual disability-coloboma-micrognathia syndrome (1); renal coloboma syndrome (2); uveal coloboma-cleft lip and palate-intellectual disability (1); COACH syndrome (3); Temtamy syndrome (1); syndromic microphthalmia 14 (1); CHIME syndrome (1); coloboma of optic nerve (2)
